GO term: multivesicular body membrane disassembly
Species: Aspergillus nidulans FGSC A4
Database: Gene Ontology annotations
Description: The controlled breakdown of the membranes of multivesicular bodies.
Identifier: GO:0034496
Synonyms: MVB membrane disassembly
Parent terms: is a membrane disassembly; part of multivesicular body organization
Aspect: biological process
Evidence codes: IBA biological aspect of ancestor

Genes annotated directly (1):
- atg15 (triglyceride lipase ATG15): involved in, IBA
